Organism: Homo sapiens
Source: Harmonizome dataset GAD Gene-Disease Associations
Set type: disease
Association: gene-disease associations curated from genetic association studies
Measurement: genetic association by data aggregation from genome-wide association and other genetic association studies

Genes (12):
- CHUK (component of inhibitor of nuclear factor kappa B kinase complex)
- SAMM50 (SAMM50 sorting and assembly machinery component)
- ALPL (alkaline phosphatase, biomineralization associated)
- ERLIN1 (ER lipid raft associated 1)
- GPLD1 (glycosylphosphatidylinositol specific phospholipase D1)
- HNF1A (HNF1 homeobox A)
- REEP3 (receptor accessory protein 3)
- CPN1 (carboxypeptidase N subunit 1)
- GGT1 (gamma-glutamyltransferase 1)
- ABO (ABO, alpha 1-3-N-acetylgalactosaminyltransferase and alpha 1-3-galactosyltransferase)
- JMJD1C (jumonji domain containing 1C)
- PNPLA3 (patatin like domain 3, 1-acylglycerol-3-phosphate O-acyltransferase)

Gene list: liver enzymes
disease cluster belonging to disease group metabolic (Genetic Association Database)
